regulation of inositol trisphosphate biosynthetic process (GO:0032960)
Homo sapiens, miEAA, GO Annotations indirect mature

microRNAs (11):
hsa-miR-4736, hsa-miR-940, hsa-miR-517c-3p, hsa-miR-23b-3p, hsa-miR-4514, hsa-miR-335-5p, hsa-miR-6808-5p, hsa-miR-4692, hsa-miR-517a-3p, hsa-miR-6893-5p, hsa-miR-3665
